Organism: Homo sapiens
Source: Probes & Drugs

Targets (6):
- PPARG (peroxisome proliferator activated receptor gamma): biochemical pActivity 6.96; cellular pActivity 7.0
- ITGAV (integrin subunit alpha V): biochemical pActivity 7.21
- THRA (thyroid hormone receptor alpha): biochemical pActivity 7.7
- RXRA (retinoid X receptor alpha): biochemical pActivity 5.58; cellular pActivity 5.88
- THRB (thyroid hormone receptor beta): biochemical pActivity 7.7
- ITGB3 (integrin subunit beta 3): biochemical pActivity 7.21

Compound: Tetraiodothyroacetic acid
